Liver-t Cell
Homo sapiens, Enrichr library Tabula Sapiens

Set type: marker genes of a cell type
Resource: https://tabula-sapiens-portal.ds.czbiohub.org/

Genes (100):
RPS3, RPS11, TXNIP, RPL8, PTMA, RPL15, RPL36, RPL35, RPL41, RPL30, RPL3, FTL, RPS7, RPL13A, RPS15A, FAU, RPLP2, RPS16, RPL12, SRGN, RPS24, MT-CYB, RACK1, IL7R, RPLP1,
RPL14, RPL39, FGB, CXCR4, RPS29, RPL37, HLA-A, RPS27, RPL37A, RPL6, RPS8, EEF1A1, RPS20, MT-ND4, RPL7A, SERPINA1, NFKBIA, MT-ATP6, RPL19, RPS23, RPL18A, JUND, RPL5, RPS3A, TNFAIP3,
RPL32, EIF1, RPS5, MT-CO3, APOB, RPS6, RPS15, RPS27A, RPL29, RPL23A, RPS9, ALB, HSP90AA1, RPS14, RPSA, CALM1, RPL28, RPL10A, RPL35A, TSC22D3, B2M, TMSB4X, ATP5F1E, FGG, FGA,
CCL4, FTH1, TMSB10, RPS13, RPL9, MT-CO2, RPS28, RPS2, UBA52, RPL38, RPS19, MT-ND3, MT-CO1, ZFP36L2, TPT1, RPL27A, RPS21, BTG1, RPS18, RPL21, RPL11, RPL18, RPL34, H3-3B, RPS4X
